Organism: Rattus norvegicus
Source: miEAA, GO Annotations indirect mature

microRNAs (7):
- rno-miR-1-3p
- rno-miR-181c-5p
- rno-miR-195-5p
- rno-miR-199a-5p
- rno-miR-203a-3p
- rno-miR-27a-3p
- rno-miR-31a-5p

microRNA set: positive regulation of type II interferon production (GO:0032729)
